Gene set: MutLalpha complex
Species: Homo sapiens
Database: Enrichr library Jensen COMPARTMENTS
Set type: proteins located in a subcellular compartment
Resource: http://compartments.jensenlab.org/

Genes (38):
- ARID1A (AT-rich interaction domain 1A)
- BRCA1 (BRCA1 DNA repair associated)
- BRCA2 (BRCA2 DNA repair associated)
- BRIP1 (BRCA1 interacting DNA helicase 1)
- CCDC26 (CCDC26 long non-coding RNA)
- CDKN2A (cyclin dependent kinase inhibitor 2A)
- CDKN2B (cyclin dependent kinase inhibitor 2B)
- CFH (complement factor H)
- CHEK1 (checkpoint kinase 1)
- CLSPN (claspin)
- ENDOV (endonuclease V)
- EXO1 (exonuclease 1)
- GH2 (growth hormone 2)
- HRAS (HRas proto-oncogene, GTPase)
- ITPA (inosine triphosphatase)
- KRAS (KRas proto-oncogene, GTPase)
- MLH1 (mutL homolog 1)
- MLH3 (mutL homolog 3)
- MSH2 (mutS homolog 2)
- MSH3 (mutS homolog 3)
- MSH6 (mutS homolog 6)
- MUTYH (mutY DNA glycosylase)
- NOTO (notochord homeobox)
- NUDT1 (nudix hydrolase 1)
- PAM (peptidylglycine alpha-amidating monooxygenase)
- PHLDB1 (pleckstrin homology like domain family B member 1)
- PMS1 (PMS1 homolog 1, mismatch repair system component)
- PMS2 (PMS1 homolog 2, mismatch repair system component)
- POLH (DNA polymerase eta)
- RAD17 (RAD17 checkpoint clamp loader component)
- RAD9A (RAD9 checkpoint clamp component A)
- REV3L (REV3 like, DNA directed polymerase zeta catalytic subunit)
- RTEL1 (regulator of telomere elongation helicase 1)
- RUNX3 (RUNX family transcription factor 3)
- SIL1 (SIL1 nucleotide exchange factor)
- TLE6 (TLE family member 6, subcortical maternal complex member)
- TOPBP1 (DNA topoisomerase II binding protein 1)
- XRCC2 (X-ray repair cross complementing 2)
